# artery morphogenesis

Organism: Bos taurus
Source: Gene Ontology annotations
Aspect: biological process
Evidence codes: IEA electronic annotation

The process in which the anatomical structures of arterial blood vessels are generated and organized. Arteries are blood vessels that transport blood from the heart to the body and its organs.

Genes annotated directly: involved in, IEA (8):
STRA6, SMAD7, LDLR, HES1, GJA5, CHRD, HOXA1, ENG

Further genes annotated to more specific terms (17):
- ACVRL1 (activin A receptor like type 1)
- BMP4 (bone morphogenetic protein 4)
- BMPR2 (bone morphogenetic protein receptor type 2)
- EDN1 (endothelin 1)
- EDNRA (endothelin receptor type A)
- EFEMP2 (EGF containing fibulin extracellular matrix protein 2)
- FOXF1 (forkhead box F1)
- FOXH1 (forkhead box H1)
- HPGD (15-hydroxyprostaglandin dehydrogenase)
- JAG1 (jagged canonical Notch ligand 1)
- LRP2 (LDL receptor related protein 2)
- MYLK (myosin light chain kinase)
- NOG (noggin)
- NOTCH1 (notch receptor 1)
- PDGFRB (platelet derived growth factor receptor beta)
- PROX1 (prospero homeobox 1)
- TBX2 (T-box transcription factor 2)

Identifier: GO:0048844
Synonyms: arterial morphogenesis; arteriogenesis
Parent terms: is a blood vessel morphogenesis; part of artery development
Child terms with annotated genes: aorta morphogenesis (10); coronary artery morphogenesis (2); pulmonary artery morphogenesis (3); pharyngeal arch artery morphogenesis (6); ductus arteriosus closure (3)
